Relations of Homo sapiens POFUT1 in MSigDB transcription factor motif sets, through Pathway Commons

POFUT1 has its expression controlled by CDX2; CEBPA; GATA1; GATA4; GATA6; GCM1; GTF3A; HMGA1; LEF1; MEF2A; MEIS1; MYOD1; NHLH1; NKX2-1; PAX4; PAX5; PITX2; POU3F1; PPARA [PMID 19710929]; SP1; SP3; SPI1; TBP; TCF3; ZEB1.
POFUT1 has its expression controlled by ZHX2.